# hyaluronan biosynthetic process (GO:0030213)

Organism: Homo sapiens
Source: miEAA, GO Annotations indirect mature

microRNAs (145):
hsa-let-7a-5p, hsa-miR-106a-5p, hsa-miR-106b-5p, hsa-miR-1199-3p, hsa-miR-1224-3p, hsa-miR-1226-5p, hsa-miR-1229-3p, hsa-miR-1234-3p, hsa-miR-124-3p, hsa-miR-1245a, hsa-miR-1273h-3p, hsa-miR-129-5p, hsa-miR-1304-5p, hsa-miR-1343-5p, hsa-miR-143-5p, hsa-miR-150-5p, hsa-miR-17-5p, hsa-miR-185-3p, hsa-miR-185-5p, hsa-miR-186-3p, hsa-miR-188-3p, hsa-miR-188-5p, hsa-miR-1914-3p, hsa-miR-192-5p, hsa-miR-202-3p,
hsa-miR-204-5p, hsa-miR-20a-5p, hsa-miR-20b-5p, hsa-miR-21-5p, hsa-miR-2114-3p, hsa-miR-215-5p, hsa-miR-216a-5p, hsa-miR-221-5p, hsa-miR-24-3p, hsa-miR-2467-3p, hsa-miR-25-3p, hsa-miR-26b-5p, hsa-miR-302a-3p, hsa-miR-302b-3p, hsa-miR-302c-3p, hsa-miR-302d-3p, hsa-miR-302e, hsa-miR-3133, hsa-miR-3150a-3p, hsa-miR-3163, hsa-miR-3166, hsa-miR-3175, hsa-miR-3176, hsa-miR-3184-5p, hsa-miR-3622a-3p,
hsa-miR-3622b-3p, hsa-miR-371a-5p, hsa-miR-372-3p, hsa-miR-372-5p, hsa-miR-373-3p, hsa-miR-378a-5p, hsa-miR-3922-3p, hsa-miR-423-5p, hsa-miR-4254, hsa-miR-4306, hsa-miR-4308, hsa-miR-4323, hsa-miR-4511, hsa-miR-4644, hsa-miR-4659a-3p, hsa-miR-4659b-3p, hsa-miR-4668-3p, hsa-miR-4675, hsa-miR-4698, hsa-miR-4731-5p, hsa-miR-4741, hsa-miR-4757-5p, hsa-miR-4758-3p, hsa-miR-4771, hsa-miR-488-3p,
hsa-miR-491-5p, hsa-miR-499b-5p, hsa-miR-5003-3p, hsa-miR-500a-5p, hsa-miR-501-5p, hsa-miR-502-5p, hsa-miR-512-3p, hsa-miR-514a-3p, hsa-miR-514b-3p, hsa-miR-5194, hsa-miR-519a-3p, hsa-miR-519b-3p, hsa-miR-519c-3p, hsa-miR-519d-3p, hsa-miR-520a-3p, hsa-miR-520b-3p, hsa-miR-520c-3p, hsa-miR-520d-3p, hsa-miR-520e-3p, hsa-miR-520g-3p, hsa-miR-520h, hsa-miR-526b-3p, hsa-miR-532-3p, hsa-miR-548ae-3p, hsa-miR-548ah-3p,
hsa-miR-548aj-3p, hsa-miR-548am-3p, hsa-miR-548aq-3p, hsa-miR-548j-3p, hsa-miR-548x-3p, hsa-miR-5581-3p, hsa-miR-5582-3p, hsa-miR-5589-5p, hsa-miR-610, hsa-miR-627-3p, hsa-miR-634, hsa-miR-640, hsa-miR-6510-5p, hsa-miR-6511b-5p, hsa-miR-6513-3p, hsa-miR-6731-5p, hsa-miR-6734-5p, hsa-miR-6738-5p, hsa-miR-6744-3p, hsa-miR-6763-5p, hsa-miR-6778-3p, hsa-miR-6790-3p, hsa-miR-6805-5p, hsa-miR-6811-5p, hsa-miR-6820-5p,
hsa-miR-6821-3p, hsa-miR-6825-5p, hsa-miR-6834-5p, hsa-miR-6846-5p, hsa-miR-6848-5p, hsa-miR-6875-3p, hsa-miR-6878-3p, hsa-miR-7107-5p, hsa-miR-766-3p, hsa-miR-8063, hsa-miR-8073, hsa-miR-8079, hsa-miR-8085, hsa-miR-873-3p, hsa-miR-877-3p, hsa-miR-887-3p, hsa-miR-93-5p, hsa-miR-935, hsa-miR-939-5p, hsa-miR-98-5p
